Transcription factor: FOS (Fos proto-oncogene, AP-1 transcription factor subunit)
Species: Homo sapiens
Database: ChEA3 tissue library, colon
Content: genes co-expressed with the factor in samples of this tissue

Co-expressed genes (300):
DUSP1 JUN EGR1 JUNB NR4A1 IER2 JUND PPP1R15A FOSB RHOB ATF3 CH507-42P11.8 ZFP36 KLF6 OTUD1 CSRNP1 KLF4 CD69 PER1 C11orf96 SOCS3 BTG2 RGS1 TCIM TSC22D3
ZFP36L2 NFKBIZ NFKBIA SLC25A25 CITED2 DUSP2 PLK3 HSPA1A DLL1 PLEKHG2 DNAJB1 KLF2 MYLIP APOLD1 SIK1 IER5 HSPA1B H1-10 YPEL5 UBC MCL1 MIDN TNFAIP3 GADD45B GARIN4
SFRP2 CLDN5 ZC3H12A TSPYL2 NPIPB3 HERPUD1 DEPP1 SRSF7 PNRC1 COL14A1 RPL31P47 MAN2C1 ADAMTS1 CLK1 RP11-779O18.2 SRSF5 RGCC TAMALIN LTBP4 THBD HBEGF DUSP8 NCOA7 BTG1 ID4
TULP2 KLF9 PPP1R15B DPPA5P4 SPRY1 ZNF703 CXCL2 ZFP36L1 PTGDS AEBP1 GOLGA8A CXCL12 CCN1 CEBPD AQP1 PIM1 PER2 FBLN1 H6PD GAS6 RP11-231C14.4 EGR3 CFD TMEM100 NXF1
DDIT3 HSPA6 CYYR1 MGP ADM AKAP17A MAPK8IP3 RRAD TNS2 RSPO3 JDP2 KLF11 ELF3 NFIL3 MTMR9LP PIM3 RASD1 BAG3 PLVAP NPIPB5 ZFAND5 SNRNP70 NPIPA1 SOD3 MAFB
TLE1 TUBGCP6 PTGER4 PHF1 ARRDC3 HEXIM1 ERN1 MATN2 DNAJA4 A2M RALGDS TMEM259 BRD2 MYADM CXCR4 H3-3B RP11-475C16.1 PRIMA1 FAM193B KDM2A CBX4 ARHGEF10L TNXB REXO1 ADRA2B
FOSL2 NOP53 TSPOAP1 RHOT2 SLIT3 D2HGDH HTRA3 DCN PLEKHG1 FBXL14 MRNIP KRT24 COL6A2 CCNL2 SOCS1 RCAN2 SIN3B CFH MAP1LC3B FBRS C1S ABR CCL3 COL5A3 GLUL
SPARCL1 C2CD4B AC234582.2 PKD1P6 RGS5 HSF4 ENGASE CLASRP NRARP TAF1C RUSF1 EML3 NOD1 ADH1B NR4A2 MAMDC4 CCDC88B TLE2 ETS2 SRF SGSM2 COL18A1 PCED1A NR1H2 MAP3K8
TTLL3 IQCN ABL1 ACAP3 ZMIZ2 MAN2A2 FCSK QTRT1 CROCC GOLGA8B JMJD7-PLA2G4B ADAMTSL4 RP11-349G13.2 FLT1 MLLT6 TSC2 VEGFD PAN2 EGR2 RBM6 GABBR1 CRACR2B FAM107A EGFL8 PHLDB1
SLC38A10 MAP3K6 IL1R1 SGK1 HSPH1 SERPINF1 MMRN2 CDK11A COL15A1 NISCH FBLN2 PCK1 LCN10 FBH1 HIP1R IGFBP4 PILRB LMNA IRS2 MKNK2 MIB2 LIFR KDM6B STK11 HSPA1L
NBL1 NPR1 DNAH1 PNKP RAPGEF3 IRF8 ATF4 ASTL RERGL LMCD1 GADD45A DDIT4 SAFB2 AVPR1A PI16 ARID5A TBC1D27P NFATC4 TRPM4 RXRB TPCN1 YJU2B PPP1R12C ADAMTS9 ADCY4
CEBPA LZTR1 TPSAB1 CDC42EP4 SOX17 OLFML2A KMT2B NLRC5 CMAHP SRSF4 IRF3 GRK5 VIP SNED1 FKBP5 SCARA5 PLEKHM1P1 PELI1 COQ8A STING1 NOTCH1 SERTAD1 GIGYF1 RP11-488L18.4 RGS2
